# hsa-miR-548al

Organism: Homo sapiens
Source: Enrichr library TargetScan microRNA 2017
Set type: predicted targets of a microRNA
Resource: http://www.targetscan.org/

Genes (508):
ABHD13, ABI2, ACTG1, ACTR8, ADAM19, ADCY1, ADCY2, ADGRD1, ADGRG2, ADGRL1, AEN, AFAP1, AGPAT3, AHCYL2, AIMP2, AK4, AK9, ALDH1A2, ALDH3B1, ALKBH1, ANKLE2, ANKRA2, APOA5, ARL17A, ARMC10,
ASB7, ATG16L1, ATP10B, ATP5MF, ATP6V0A2, ATP8A1, ATRNL1, ATXN10, B3GNT9, B4GALT5, BAP1, BBS5, BDNF, BMF, BMP7, BNC1, BNIP5, BPNT2, BRD3, BRSK2, BSDC1, BSN, BZW1, C1GALT1, CA8,
CACNG4, CACYBP, CADM2, CALCRL, CALM3, CAPN1, CBL, CCDC186, CCL25, CCNY, CCT2, CD209, CD2BP2, CDC42BPA, CDH3, CDHR1, CDK2, CDK6, CDS1, CEMIP2, CENPBD1P, CERS5, CFAP20, CFAP57, CHST11,
CKAP4, CLCN5, CLIP3, CMBL, CNBP, CNGA3, CNR1, CNTLN, COG6, COLGALT1, COPS8, COQ10B, COX18, CPNE7, CREBRF, CRTC3, CSTF1, CTDSP2, CTSB, CUL5, CX3CL1, CYB561D1, CYP8B1, DBF4B, DCAF6,
DDTL, DERA, DHCR7, DHRS13, DHTKD1, DHX8, DHX9, DICER1, DIP2B, DNAAF5, DNAJB14, DNAJC10, DOLPP1, E2F3, EEF2K, EFNB2, EID1, EIF4E3, EIF4G2, ELF4, ENOSF1, EPB41L5, EPHA4, EPS15, ERBB3,
ERLIN2, ESR1, EXOC8, FA2H, FAM120A, FAM124B, FAM169BP, FAM171A1, FAM53B, FBXL20, FBXO9, FECH, FEM1A, FEN1, FEZ1, FGF12, FIBCD1, FIGN, FMO2, FOXF1, FOXK2, FOXL1, FRY, FRZB, FSTL1,
GAREM2, GARRE1, GATA3, GATAD2A, GCOM1, GID4, GID8, GIMAP8, GJA3, GJB4, GLIPR1, GNAO1, GNAQ, GNG7, GOSR1, GOT2, GPAM, GPR107, GPT2, GSE1, GSK3B, GTF2F2, GXYLT1, HAUS3, HBEGF,
HDAC11, HDAC4, HECTD1, HIC2, HNMT, HOXD3, HRH4, HROB, HSPA12B, HTR2A, HUNK, IL32, IL5RA, ILDR2, ILRUN, INO80D, IP6K1, IPCEF1, ITFG2, ITGA6, ITK, JAKMIP3, JARID2, JCAD, JPH2,
JRK, KAZN, KCNA6, KCNK6, KCNMA1, KIF13B, KIF26A, KIF4B, KLF11, KLF6, KLF8, KLHL21, KMT5B, KNG1, LAMP1, LEPROTL1, LILRA3, LINC00598, LNPEP, LNPK, LTAP1, LY6D, MACC1, MACROD2, MAFK,
MAGEE2, MAPK14, MBP, MBTD1, MCC, MCTS1, MESD, MET, METTL16, MICAL3, MID1, MIER3, MKLN1, MLLT1, MLXIP, MOSMO, MOV10L1, MRPL54, MRPS18B, MRTO4, MTHFSD, MTMR2, MYEF2, MYL3, MYL6,
MYO5A, NCALD, NCKAP5L, NCS1, NDRG3, NDUFAF6, NEDD4L, NEDD9, NMT2, NPAS2, NRIP3, NSD2, NSL1, NSMF, NXPE3, OGFOD3, OLFM1, OLIG1, ORC4, OSBPL5, OVOL2, PABPC5, PAPOLB, PARM1, PARN,
PARVA, PAX1, PBXIP1, PCLO, PDE11A, PDP1, PDPK1, PDPR, PDZD9, PECAM1, PELO, PEX14, PGM3, PHF20L1, PHF21A, PHF21B, PHF24, PIK3R5, PIKFYVE, PIP4K2A, PJA1, PKIA, PLCB1, PLEKHG4B, PLPP5,
PNMA8B, PNPLA2, POP4, POU3F2, PPM1H, PPP1R9A, PPP2R3B, PPP3CA, PRICKLE2, PRKAG2, PROK2, PSD3, PSG1, PTGES, PTGR2, PTGR3, PTHLH, PTPN14, PTPRT, PUS10, PWWP2A, RAB7A, RAD23B, RAE1, RAPGEF3,
RAPGEFL1, RBFOX1, RBM17, RBMS1, REEP3, REPS1, RGS4, RHOF, RIPPLY3, RNF19B, RNF38, RNF43, ROCK2, ROR1, RPA1, RPGRIP1L, RPL27A, RPL36A, RPN1, RPRD1A, RPS23, RRP15, RSPO4, RTL10, RTL6,
RUFY2, RWDD4, RXRA, SAMTOR, SAP30BP, SAP30L, SATB1, SBK1, SBNO1, SC5D, SCAI, SCAMP2, SCOC, SCP2, SEMA6D, SERPINA5, SERPINB13, SETD7, SGCG, SGSM1, SH2D4B, SH3BP2, SHISA8, SHISAL1, SIN3B,
SIX2, SIX6, SKI, SLC12A5, SLC16A14, SLC25A53, SLC2A13, SLC30A7, SLC35C1, SLC35E1, SLC35F1, SLC35H1, SLC6A17, SLC6A6, SLC7A14, SLC8A1, SLC8B1, SMG1, SMO, SMTNL2, SMYD2, SNX2, SOCS6, SORBS1, SP1,
SP5, SPATA13, SPECC1, SPHKAP, SPRED1, SPTLC2, SRCIN1, SRP19, SRPK1, SRSF1, SRSF11, SRSF6, ST18, STAT5B, STEAP3, STK10, STK38, STX6, STXBP4, SURF4, SVOP, SYBU, SYT11, TASOR, TBX18,
TERB2, TET3, TFDP1, THSD4, THUMPD3, TIA1, TIAM1, TIMP2, TJP1, TLL2, TMCO1, TMED5, TMEM167A, TMEM184A, TMEM231, TMEM43, TMX3, TNFAIP2, TNK1, TNPO1, TOM1L2, TPCN2, TPD52L2, TRAK1, TRAK2,
TRAM2, TRAPPC9, TRIM22, TRIM4, TRIM67, TROAP, TSPAN18, TSPAN9, TTC33, TTLL6, TUB, TUBA1C, TVP23A, TXLNG, UAP1L1, UBAC1, UBAC2, UBXN2B, UBXN7, UNC5C, URB1, USP12, USP15, USP22, USP24,
USP32, UST, VANGL1, VAPB, VAV3, VCAN, VSIG10L, WWP2, XKRY, XKRYP7, ZBTB14, ZCCHC24, ZDHHC3, ZFP1, ZHX1, ZNF211, ZNF234, ZNF275, ZNF282, ZNF292, ZNF319, ZNF382, ZNF395, ZNF516, ZNF592,
ZNF605, ZNF609, ZNF621, ZNF706, ZNF737, ZNF777, ZNF84, ZNF93
